regulation of action potential
Mus musculus, Gene Ontology annotations

Any process that modulates the frequency, rate or extent of action potential creation, propagation or termination. This typically occurs via modulation of the activity or expression of voltage-gated ion channels.

Identifier: GO:0098900
Parent terms: is a regulation of membrane potential; is a regulation of biological process
Regulates: regulates action potential
Child terms with annotated genes: regulation of skeletal muscle contraction via regulation of action potential (1); negative regulation of action potential (12); positive regulation of action potential (16); regulation of cardiac muscle cell action potential (28); regulation of membrane repolarization during action potential (8); regulation of neuronal action potential (18); regulation of action potential firing rate (6); regulation of action potential firing pattern (1); regulation of action potential firing threshold (3)
Aspect: biological process
Evidence codes: IEA electronic annotation; IMP mutant phenotype; ISO sequence orthology

Genes annotated directly (5):
- Cd36 (CD36 molecule): involved in, IMP (occurs in hippocampal pyramidal neuron) PMID:29111364
- Kcnb1 (potassium voltage gated channel, Shab-related subfamily, member 1): involved in, IMP PMID:17767909
- Ank2 (ankyrin 2, brain): involved in, IEA
- Ank3 (ankyrin 3, epithelial): involved in, IEA
- Kcnk16 (potassium channel, subfamily K, member 16): involved in, ISO

Further genes annotated to more specific terms (79):
Adra1a, Akap9, Atp2a2, Bin1, Cacna1c, Cacna2d1, Cacnb3, Calm1, Calm2, Calm3, Camk2d, Casq2, Cav1, Cav3, Chrna5, Chrnb2, Cnr1, Cnr2, Cntnap2, Ctnna3, Cxadr, Dlg1, Dsc2, Dsg2, Dsp,
Ffar3, Fgf12, Fgf13, Flna, Fmr1, Gba1, Gja5, Gpr35, Hcn1, Hcn4, Hnrnpa1, Ifng, Jup, Kcnc2, Kcnc4, Kcne3, Kcnip1, Kcnj2, Kcnk15, Kcnk3, Kcnk9, Kcnq2, Kcnq3, Mecp2, Mtnr1b,
Nalcn, Nalf1, Nps, Npy2r, Pawr, Pkp2, Pyy, Rangrf, Rapgef4, Rnf207, Ryr2, Scn5a, Scn9a, Slc4a3, Slc8a2, Slc9a1, Slc9a3, Sptbn4, Sumo1, Tac1, Tacr1, Tbx18, Tmem161b, Tnf, Trpa1,
Trpc4, Trpm4, Unc79, Unc80
